lymphocyte activation involved in immune response
Macaca mulatta, Gene Ontology annotations

A change in morphology and behavior of a lymphocyte resulting from exposure to a specific antigen, mitogen, cytokine, chemokine, cellular ligand, or soluble factor, leading to the initiation or perpetuation of an immune response.

Identifier: GO:0002285
Parent terms: is a leukocyte activation involved in immune response; is a lymphocyte activation
Child terms with annotated genes: T cell activation involved in immune response (47); B cell activation involved in immune response (38); natural killer cell activation involved in immune response (15)
Aspect: biological process
Evidence codes: IEA electronic annotation

Genes annotated directly (1):
- NXPE3 (neurexophilin and PC-esterase domain family member 3): involved in, IEA

Further genes annotated to more specific terms (75):
ADAM10, BATF, CD180, CD19, CD1C, CD244, CD40LG, CD74, CDH17, CORO1A, DLL1, DOCK10, ENTPD7, EOMES, EXOSC3, F2RL1, FCGR3, GAPT, GATA3, GPR183, ICAM1, IFNA10, IFNA13, IFNB1, IFNK,
IL10, IL21, IL40, IL6, IRF4, IRF8, ITGAL, KMT2A, LCP1, LFNG, LILRB1, LOC106995851, LOC694631, LOC709755, LOC710487, LOC710568, LOC710751, LOC711329, MDK, MEN1, MFNG, MTOR, MYB, NBN, NOTCH2,
PCYT1A, PHF14, PLXNA1, POU2AF1, PTK2B, RORA, SANBR, SEMA4A, SEMA6D, SLAMF6, SNAP23, SPI1, SPN, ST3GAL1, STAT4, STX11, STXBP2, TAOK3, TBX21, TMEM98, TNFSF18, TREM2, TYROBP, VAMP7, VAMP8
